# YM 529

Organism: Homo sapiens
Source: Harmonizome dataset CTD Gene-Chemical Interactions
Set type: chemical
Association: gene-chemical associations by manual literature curation
Measurement: association by literature curation

Genes (9):
AKT1 FDPS MAPK1 MAPK3 MMP1 MMP14 MMP2 MMP9 RAP1A

Link: http://ctdbase.org/detail.go?type=chem&acc=C087958
